Organism: Sus scrofa
Source: Gene Ontology annotations
Aspect: biological process
Evidence codes: IEA electronic annotation

Genes annotated directly (2):
- NFKBIZ (NFKB inhibitor zeta): involved in, IEA
- NFKB1 (nuclear factor kappa B subunit 1): involved in, IEA

Further genes annotated to more specific terms (12):
- IKBKE (inhibitor of nuclear factor kappa B kinase subunit epsilon)
- IL17F (interleukin 17F)
- IL17RA (interleukin 17 receptor A)
- IL17RB (interleukin 17 receptor B)
- IL17RD (interleukin 17 receptor D)
- IL17REL (interleukin 17 receptor E like)
- NOTCH1 (notch receptor 1)
- TRAF2 (TNF receptor associated factor 2)
- TRAF3IP2 (TRAF3 interacting protein 2)
- TRAF5 (TNF receptor associated factor 5)
- TRAF6 (TNF receptor associated factor 6)
- USP25 (ubiquitin specific peptidase 25)

GO term: cellular response to interleukin-17
Any process that results in a change in state or activity of a cell (in terms of movement, secretion, enzyme production, gene expression, etc.) as a result of an interleukin-17 stimulus.
Identifier: GO:0097398
Synonyms: cellular response to IL-17
Parent terms: is a cellular response to cytokine stimulus; is a response to interleukin-17
Child terms with annotated genes: interleukin-17-mediated signaling pathway (12)
